microRNA set: learning or memory (GO:0007611)
Species: Mus musculus
Database: miEAA, GO Annotations indirect mature

microRNAs (190):
mmu-miR-344d-3p, mmu-miR-1967, mmu-miR-181a-5p, mmu-miR-1907, mmu-miR-19b-3p, mmu-miR-466n-5p, mmu-miR-511-3p, mmu-miR-466m-3p, mmu-miR-582-5p, mmu-miR-3106-5p, mmu-miR-223-3p, mmu-miR-185-5p, mmu-miR-497a-5p, mmu-miR-466e-3p, mmu-miR-30a-5p, mmu-miR-106a-5p, mmu-miR-466l-5p, mmu-miR-466i-3p, mmu-miR-362-3p, mmu-miR-184-3p, mmu-miR-365-3p, mmu-miR-381-3p, mmu-miR-466m-5p, mmu-miR-741-3p, mmu-miR-145a-5p,
mmu-miR-7b-5p, mmu-miR-696, mmu-miR-494-3p, mmu-miR-590-3p, mmu-miR-130b-3p, mmu-miR-466d-5p, mmu-miR-495-3p, mmu-miR-1192, mmu-miR-216a-5p, mmu-miR-742-3p, mmu-miR-466a-5p, mmu-miR-15a-5p, mmu-miR-709, mmu-miR-297c-5p, mmu-miR-369-3p, mmu-miR-30e-5p, mmu-miR-148b-3p, mmu-miR-665-3p, mmu-miR-3572-3p, mmu-miR-9-5p, mmu-miR-466h-5p, mmu-miR-3062-5p, mmu-miR-466c-5p, mmu-miR-466j, mmu-miR-34b-5p,
mmu-miR-362-5p, mmu-miR-155-5p, mmu-miR-466q, mmu-miR-677-5p, mmu-miR-26a-5p, mmu-miR-181b-5p, mmu-miR-451a, mmu-miR-124-3p, mmu-miR-669m-3p, mmu-miR-5125, mmu-miR-205-5p, mmu-miR-10b-5p, mmu-miR-206-3p, mmu-miR-687, mmu-miR-128-3p, mmu-miR-212-3p, mmu-miR-499-5p, mmu-miR-5119, mmu-miR-1894-3p, mmu-miR-466o-5p, mmu-miR-15b-5p, mmu-miR-106b-5p, mmu-miR-669m-5p, mmu-miR-301a-3p, mmu-miR-466n-3p,
mmu-miR-19a-3p, mmu-miR-758-3p, mmu-miR-148a-3p, mmu-miR-1943-5p, mmu-miR-541-5p, mmu-miR-27b-3p, mmu-miR-546, mmu-miR-1a-3p, mmu-miR-217-5p, mmu-miR-672-3p, mmu-miR-467f, mmu-miR-706, mmu-miR-204-5p, mmu-miR-466p-5p, mmu-miR-136-5p, mmu-miR-466f-3p, mmu-miR-374b-5p, mmu-miR-466f-5p, mmu-miR-23a-5p, mmu-miR-466p-3p, mmu-miR-425-5p, mmu-miR-466b-3p, mmu-miR-26b-5p, mmu-miR-30c-5p, mmu-let-7d-5p,
mmu-miR-1839-5p, mmu-miR-10a-5p, mmu-miR-18a-5p, mmu-miR-21a-5p, mmu-miR-3082-5p, mmu-miR-7578, mmu-miR-122-5p, mmu-miR-297a-5p, mmu-miR-149-5p, mmu-miR-669f-3p, mmu-miR-339-5p, mmu-miR-452-5p, mmu-miR-467g, mmu-miR-344e-3p, mmu-miR-329-3p, mmu-miR-1904, mmu-miR-466i-5p, mmu-miR-324-3p, mmu-miR-152-3p, mmu-miR-379-5p, mmu-miR-1906, mmu-miR-466o-3p, mmu-miR-3473a, mmu-miR-883a-5p, mmu-miR-210-3p,
mmu-miR-1b-5p, mmu-miR-3086-3p, mmu-miR-342-3p, mmu-miR-466a-3p, mmu-miR-195a-5p, mmu-miR-466b-5p, mmu-miR-297b-5p, mmu-miR-200a-3p, mmu-miR-8103, mmu-miR-692, mmu-miR-3065-5p, mmu-miR-3097-5p, mmu-miR-433-3p, mmu-miR-760-5p, mmu-miR-3088-3p, mmu-miR-466d-3p, mmu-miR-20a-5p, mmu-miR-804, mmu-let-7b-5p, mmu-miR-539-5p, mmu-miR-466c-3p, mmu-miR-5101, mmu-miR-301b-3p, mmu-miR-568, mmu-miR-1198-5p,
mmu-miR-1306-5p, mmu-miR-30d-5p, mmu-miR-669c-3p, mmu-miR-298-5p, mmu-miR-1187, mmu-miR-1193-5p, mmu-miR-29a-3p, mmu-miR-20b-5p, mmu-miR-200b-3p, mmu-miR-130a-3p, mmu-miR-1195, mmu-miR-135a-5p, mmu-miR-3078-5p, mmu-miR-16-5p, mmu-miR-882, mmu-miR-503-5p, mmu-miR-875-3p, mmu-miR-335-3p, mmu-miR-216b-5p, mmu-miR-125b-5p, mmu-miR-297b-3p, mmu-miR-93-5p, mmu-miR-214-3p, mmu-miR-5110, mmu-miR-466e-5p,
mmu-miR-17-5p, mmu-miR-544-3p, mmu-miR-3089-5p, mmu-miR-876-5p, mmu-miR-466k, mmu-miR-540-5p, mmu-miR-129-5p, mmu-miR-144-3p, mmu-miR-24-3p, mmu-miR-327, mmu-miR-340-5p, mmu-miR-322-5p, mmu-miR-486a-5p, mmu-miR-132-3p, mmu-miR-410-3p
